Organism: Homo sapiens
Source: Enrichr library Jensen COMPARTMENTS
Set type: proteins located in a subcellular compartment
Resource: http://compartments.jensenlab.org/

Genes (9):
- ATP6V0B (ATPase H+ transporting V0 subunit b)
- ATP6V0C (ATPase H+ transporting V0 subunit c)
- ATP6V0E2 (ATPase H+ transporting V0 subunit e2)
- ATP6V0D1 (ATPase H+ transporting V0 subunit d1)
- ATP6V0A1 (ATPase H+ transporting V0 subunit a1)
- TCIRG1 (T cell immune regulator 1, ATPase H+ transporting V0 subunit a3)
- ATP6V0E1 (ATPase H+ transporting V0 subunit e1)
- ATP6V0D2 (ATPase H+ transporting V0 subunit d2)
- ATP6V0A2 (ATPase H+ transporting V0 subunit a2)

Set: proton-transporting V-type ATPase, V0 domain
